Organism: Homo sapiens
Source: Enrichr library Azimuth 2023
Set type: marker genes of a cell type
Resource: https://azimuth.hubmapconsortium.org/

Genes (9):
- AURKB (aurora kinase B)
- BIRC5 (baculoviral IAP repeat containing 5)
- CENPF (centromere protein F)
- H2AZ2 (H2A.Z variant histone 2)
- HMGB2 (high mobility group box 2)
- KIF2C (kinesin family member 2C)
- SMC4 (structural maintenance of chromosomes 4)
- TOP2A (DNA topoisomerase II alpha)
- UBE2C (ubiquitin conjugating enzyme E2 C)

Gene set: Lung v1-L1-Proliferating NK/T
